Organism: Mus musculus
Source: MSigDB 2026.2.Mm, Mammalian Phenotype Ontology

Members (5):
- Ttc21b (tetratricopeptide repeat domain 21B)
- Ppp5c (protein phosphatase 5, catalytic subunit)
- Dmrt2 (doublesex and mab-3 related transcription factor 2)
- Mdfi (MyoD family inhibitor)
- Myf6 (myogenic factor 6)

Gene list: MP_TRUNCATED_RIBS
ribs that terminate abruptly as if having an end or point cut off
Exact source: MP:0004677
